Gene set: germ cell development variant WBPhenotype:0000812
Species: Caenorhabditis elegans
Database: WormEnrichr library Phenotypes WormBase 2018
Set type: genes associated with a phenotype

Genes (167):
K01G5.10, vbh-1, cnx-1, sas-5, mog-1, ints-6, cyn-4, bar-1, mcm-3, zen-4, cacn-1, gsp-1, pop-1, cpb-3, mog-5, cpsf-1, dxbp-1, glp-4, exos-4.1, cdc-25.2, asb-1, isy-1, his-24, air-2, sftb-1,
pam-1, mog-2, tbb-2, prp-21, let-60, stip-1, rpb-6, rha-1, smn-1, ddx-15, ifg-1, prp-39, rbm-34, atfs-1, sap-49, cdk-1, vit-3, cct-3, rnp-5, rab-18, mog-4, cir-1, mtr-4, K09C8.2, cyn-15,
F10E9.5, rnp-7, cdc-5L, rps-29, fli-1, rnp-2, spp-1, gon-1, snr-4, mir-4932, sna-2, Y69H2.17, tin-9.2, ima-3, let-70, W03F8.4, K09E4.1, baf-1, lsm-4, smr-1, dcr-1, hrpu-1, rpc-2, bud-31, rbmx-2,
uaf-1, mog-7, Y60A3A.21, F10E9.4, hsp-60, let-49, lam-2, rpn-7, gld-3, rnp-6, nipi-3, fos-1, yju-2, eri-3, sod-1, cyl-1, rnf-113, sfa-1, tba-2, let-502, F54D1.6, prp-18, cus-2, fbf-1, ZK899.2,
rpa-1, prp-31, ggtb-1, ser-3, hsp-3, ark-1, prp-9, klf-3, dyn-1, syf-2, vit-5, repo-1, rpn-6.1, sor-1, prp-4, D1046.18, F20D6.11, F37C12.14, K12C11.1, elac-2, mdt-6, gut-2, cct-1, prp-17, eif-4A3,
glp-1, Y65B4A.8, sluh-7, dsc-4, tln-1, rack-1, snr-3, cpb-1, Y54E10A.10, fbf-2, snu-23, pold-2, gld-4, gls-1, rps-28, rbm-22, ego-1, snrp-200, ada-2, C43H6.4, snu-66, ncbp-2, cpar-1, cpsf-4, smo-1,
snr-6, tut-2, eri-1, B0280.17, Y45F10D.7, ZC434.4, yars-2, meg-1, oef-1, mlt-2, vit-4, cfim-2, T07C4.3, teg-4, alg-1, nog-1, let-858
